# Recycling endosome membrane

Organism: Homo sapiens
Source: Enrichr library Jensen COMPARTMENTS
Set type: proteins located in a subcellular compartment
Resource: http://compartments.jensenlab.org/

Genes (39):
ACAP1, ARF6, ATP11B, BOK, CLIP3, EHD1, EHD2, EHD3, EHD4, LAMP5, MICALL1, NDRG1, PACSIN2, PLEKHB2, RAB10, RAB11A, RAB11B, RAB11FIP2, RAB11FIP3, RAB11FIP4, RAB11FIP5, RAB13, RAB17, RAB8A, RAP2A,
RAP2B, RAP2C, RFFL, SCAMP2, SCAMP5, SLC26A7, SLC39A4, SLC9A6, SLC9A7, SYT5, WASH4P, WASH6P, ZDHHC2, ZFYVE27
